# brucellosis

Organism: Mus musculus
Source: Rat Genome Database disease ontology annotations
Evidence codes: IEP expression pattern; IMP mutant phenotype; ISO sequence orthology

A primary bacterial infectious disease that is caused by the bacteria of the genus Brucella, when humans come in contact with contaminated animals or animal products or ingestion of infected food products. The disease has symptom fever, has symptom sweat, has symptom headache, has symptom back pain, has symptom physical weakness, has symptom joint pain and has symptom fatigue.

Genes annotated directly (7):
- Cd163 (CD163 antigen): treatment, ISO PMID:32069255
- Cxcl15 (C-X-C motif chemokine ligand 15): susceptibility, ISO PMID:24076593
- Ifng (interferon gamma): treatment, ISO PMID:27916101
- Npc1 (NPC intracellular cholesterol transporter 1): ISO from CTD PMID:12183525
- Pde4a (phosphodiesterase 4A, cAMP specific): ISO PMID:17397885
- Prdx5 (peroxiredoxin 5): IEP PMID:31196623
- Sting1 (stimulator of interferon response cGAMP interactor 1): IMP PMID:29203515; IMP PMID:30894428

Identifier: DOID:11077
Synonyms: brucelloses; Cyprus fever; Cyprus fevers; Malta fever; Maltese fever; pulmonary brucelloses
Parent terms: is a primary bacterial infectious disease; is a Gram-Negative Bacterial Infections
